Gene set: PMC4384327-12859 2014 432 MOESM6 ESM.pdf-8-MEF2C MEF2C
Species: Homo sapiens
Database: Enrichr library Rummagene transcription factors
Study: PMC4384327
Set type: gene sets mined from supplementary tables of open-access papers
Resource: https://rummagene.com/

Genes (64):
CDC27, HMGCS1, TNFRSF1B, DYNLL2, ATR, GNA12, UBE2U, SYK, FRS3, ANAPC11, GRK4, CASP1, PYGL, NAXE, KALRN, MOB4, CCNB2, NEDD1, GABBR2, KRT18, UBE2E1, MED26, MMEL1, BCL2, SOX9,
HDAC3, VAMP2, CDCA8, NEDD8, INSL3, TRIO, TEX10, GFAP, CHD3, NFYA, SKP2, KCTD13, CRYAB, DHX30, ACTG1, ERBB2, F10, CNOT7, KPNA1, TNIK, EIF2AK2, KIF15, MAPK3, GABBR1, MYH10,
DNAJB6, PTPN11, CDC34, ARHGEF1, GABARAPL2, MBD1, TSC22D1, G6PD, PTK2, DTNBP1, SOD1, CEP126, RACK1, TP53BP1
